Gene set: regulation of endopeptidase activity (GO:0052548)
Species: Caenorhabditis elegans
Database: WormEnrichr library GO Biological Process 2018
Set type: genes annotated to a Gene Ontology biological process

Genes (10):
srp-8 psme-3 srp-1 srp-3 srp-7 cri-2 epi-1 srp-6 timp-1 srp-2
